Organism: Homo sapiens
Source: ChEA3 tissue library, circulatory
Content: genes co-expressed with the factor in samples of this tissue

Co-expressed genes (300):
MIB1, ERCC6L2, HECTD1, TRAPPC8, SETX, RIF1, ZNF148, LTN1, CEP295, KDM5A, ZNF451, WDR89, ATR, UBR2, ARFGEF1, STAG1, USP9X, TASOR, ARHGAP12, TOGARAM1, RANBP2, RLIM, BIRC6, SOCS6, APPBP2,
DMXL1, TTC21B, ZBED6, CAND1, MAN1A2, SBNO1, BNIP2, PCM1, PPP6R3, ZBTB11, PRKD3, PPP1R12A, SP3, ZNF252P, APPL1, UBR1, PTPN4, ZDBF2, ZNF24, EDRF1, MFN1, UBR5, ERBIN, WAPL, DENND4C,
VCPIP1, MLH3, USP33, RAB3GAP2, ZFP30, AGGF1, VPS54, OPA1, FRYL, CUL5, SEPSECS, USP24, TPR, PPP4R3B, CEP192, NIN, CEP350, DOP1A, BLTP1, ZNF407, CPLANE1, TRAPPC11, ZNF644, BTAF1, PRR14L,
PPP4R2, BDP1, ZNF510, USP34, NEK4, ZNF638, ZNF460, FBXL3, ZFX, VPS13C, SLF2, ANKRD26, ZNF417, ZNF619, MORC3, USP47, CPSF2, RP11-214J9.1, DST, GIGYF2, DIS3, SPG11, PHF3, PALS2, ANGEL2,
CCNT1, POLK, ZNF776, TRIM23, UEVLD, MED13, MACF1, RAP2A, ZC3H14, ANKRD36B, CDK13, TAF1, TAS2R31, ZBTB1, TRIP12, B3GALNT2, RUFY3, REST, ZNF845, CACUL1, SENP6, REV1, TRIP11, ANKRD36, ANKRD36C,
XRN1, ZNF426, DYRK1A, CEP97, WASHC4, SKIC3, FBXO38, ZYG11B, WDR7, ZNF160, RP11-5N19.3, SMAD5, FER, MPHOSPH9, CREB1, ATAD2B, MTMR9, PARG, ZNF484, CHD6, AHCTF1, ZNF639, THADA, DNAJC13, ZNF84,
CHM, GPATCH2L, METTL15, DNAJB14, UBE3A, CNTLN, ZSCAN29, PTAR1, RP11-673D15.8, CHD9, DICER1, ACAP2, RICTOR, KIDINS220, DPRXP1, VPS13A, ALMS1, MIA3, SMAD4, NPHP3, AFG2A, RBM27, CLASP2, TAOK1, HCFC2,
ZNF354C, ATG2B, UBA6, MYO9A, RP11-274B21.1, CTC-527H23.1, EPC2, TAS2R43, CTD-2245F17.3, PIK3CA, APC, DPP8, HERC1, RLF, ATL2, ATE1, TPP2, SLK, RNF169, PHF20L1, MTREX, SBF2, NCKAP1, ZNF765, RP11-635N19.2,
INVS, MATR3, RP11-603K19.1, GNAI3, INTS8, CRYBG3, MED23, PDS5A, LIN7C, CASP8AP2, CEP120, LPGAT1, RP11-445J14.1, RHOT1, ANKRD28, KIF5B, MDN1, ZNF654, ZNF225, ZBTB41, ZNF805, SF3B1, ATF2, PIKFYVE, THUMPD1,
TBL1XR1, PANK3, PPIP5K2, GALK2, ZRANB1, ARFGEF2, EIF4A2, AKAP9, ARHGEF12, RAPGEF6, ZNF189, ZNF283, ZFYVE16, TOP2B, CTDSPL2, FEM1B, RBM15, KLF12, ARL5A, ESCO1, CEP162, TAS2R19, BBX, RP11-252A24.2, ZNF555,
PIBF1, HLTF, FAM135A, TBCK, SNX13, ADAM10, THOC2, ZNF808, SIKE1, APLF, ICE1, FBXW7, PMS1, OTUD7B, ATP11C, MAP3K4, CEP57, TRIM33, FBXL4, KIF27, ZNF236, ARMC8, MCPH1, GABPA, BCLAF1,
WRN, ZNF518B, PEX1, ZNF557, SLC25A46, WDFY3, RGPD5, AQR, SMC6, SLC60A2, OXR1, RABEP1, HAPSTR1, ZNF813, ZC3H11A, SUMO2P14, ARID2, USP37, RC3H2, PHF14, CCNT2, ZDHHC17, HELZ, ELF2, AC083875.2

Transcription factor: ZZZ3 (zinc finger ZZ-type containing 3)
